Set: Cajal body organization
Species: Homo sapiens
Database: Harmonizome dataset GO Biological Process Annotations 2023
Description: A process that is carried out at the cellular level which results in the assembly, arrangement of constituent parts, or disassembly of Cajal bodies, nuclear bodies that appear ultrastructurally as a tangle of coiled, electron-dense threads roughly 0.5 micrometers in diameter and are enriched in ribonucleoproteins, and certain general RNA polymerase II transcription factors. (Gene Ontology, GO_0030576)
Link: http://amigo.geneontology.org/amigo/term/GO_0030576
Set type: biological process
Association: gene-biological process associations from curated gene annotations
Measurement: association by literature curation

Genes (3):
ZPR1, USPL1, WRAP53
